Organism: Homo sapiens
Source: Harmonizome dataset HPO Gene-Disease Associations
Set type: phenotype
Association: gene-phenotype associations by mapping disease genes to disease phenotypes
Measurement: association by data aggregation

Genes (19):
- BMP4 (bone morphogenetic protein 4)
- CHD7 (chromodomain helicase DNA binding protein 7)
- CSPP1 (centrosome and spindle pole associated protein 1)
- FRAS1 (Fraser extracellular matrix complex subunit 1)
- FREM1 (FRAS1 related extracellular matrix 1)
- FREM2 (FRAS1 related extracellular matrix 2)
- GLI2 (GLI family zinc finger 2)
- GRIP1 (glutamate receptor interacting protein 1)
- NAA10 (N-alpha-acetyltransferase 10, NatA catalytic subunit)
- PORCN (porcupine O-acyltransferase)
- RARB (retinoic acid receptor beta)
- RAX (retina and anterior neural fold homeobox)
- SEMA3E (semaphorin 3E)
- SHH (sonic hedgehog signaling molecule)
- SMOC1 (SPARC related modular calcium binding 1)
- SOX2 (SRY-box transcription factor 2)
- STRA6 (signaling receptor and transporter of retinol STRA6)
- TCTN2 (tectonic family member 2)
- TFAP2A (transcription factor AP-2 alpha)

Gene list: anophthalmia
Absence of the globe or eyeball. (Human Phenotype Ontology, HP_0000528)
Link: http://compbio.charite.de/hpoweb/showterm?id=HP:0000528
